glomerular capillary formation
Homo sapiens, Gene Ontology annotations

The process that gives rise to a glomerular capillary. This process pertains to the initial formation of a structure from unspecified parts.

Identifier: GO:0072104
Parent terms: is a angiogenesis; part of glomerulus vasculature morphogenesis
Child terms with annotated genes: metanephric glomerular capillary formation (3)
Aspect: biological process
Evidence codes: IEA electronic annotation; ISS sequence or structural similarity

Genes annotated directly (3):
- BMP4 (bone morphogenetic protein 4): involved in, ISS; IEA
- NOTCH3 (notch receptor 3): involved in, IEA
- NOTCH2 (notch receptor 2): involved in, IEA

Further genes annotated to more specific terms (3):
- TCF21 (transcription factor 21)
- PDGFRA (platelet derived growth factor receptor alpha)
- PDGFRB (platelet derived growth factor receptor beta)
